ZKSCAN3 human tf ARCHS4 coexpression
Homo sapiens, Enrichr library ARCHS4 TFs Coexp

Set type: genes whose expression correlates most with the named gene across public RNA-seq samples
Resource: http://amp.pharm.mssm.edu/archs4

Genes (299):
XPNPEP3, AP006285.1, MTND4P30, ZNF527, AC073065.3, FAM221A, CYP3A43, CRPPA, SPACA6, ZNF562, GABPB2, LYRM4, HYKK, METTL2B, CENPK, ABCA9, MCF2L2, OLA1P3, PAAF1, RP11-77H9.1, FBXL20, L2HGDH, CHRNA7, WHAMMP3, DRAXIN,
CATSPERB, SPC25, CMC2, KCNV1, ASTN2, ZNF891, KIN, OR13I1P, KCNG4, ZDHHC24, RND1, XKR9, FBXO48, SPATA6L, SHISA9, ZNF445, CNKSR3, AC156455.2, RP5-1000K24.2, RNFT2, TMPRSS11BNL, SLC25A16, CTD-3105H18.14, TLCD2, PCDHGA6,
ZNF791, ZNF99, ZNF382, ABCC9, ZNF554, RP11-484L7.2, SCAI, SNRNP35, RP11-586D19.1, CYSLTR1, ZBTB8A, ZNF264, ZNF383, C2orf81, EFCAB11, KIF6, ZNF70, FAM197Y9, ATF6B, FAM153CP, F2RL3, RP11-266L9.1, SENP7, ZNF713, KB-1980E6.2,
LRRC57, COL28A1, CCT6B, KLF2P4, RP1-34L19.1, ZNF8, RPS6KA5, MDS2, ACOT11, SMAD2, ZNF26, FRRS1L, KIAA1328, SPRYD4, ZNF397, ORC6, ZNF788P, BNIP3P37, RP11-270M14.1, ARMC10, RP11-1348G14.1, SLC5A5, TMEM105, NICN1, RP11-153M7.3,
MOGAT3, SLC35E3, CFAP299, DISP2, MYLK3, AGO3, NRDE2, RP11-566K19.12, BCAS4, RAET1E, MBD5, CHST12, WTIP, FGF22, MAS1, RP1-296G17.3, CFAP97D1, CHST6, METTL21A, MGAT4C, RP11-153I24.5, OPA3, PKD1L2, NKAP, SPINK9,
OLA1P2, TRIM72, POLR1G, C2CD3, PPP5D1P, SLC26A8, ZNF850, RP11-386I23.1, AC016712.1, NEK5, ORAI2, RP11-570L14.1, C15orf40, PLA2G4C, PDE12, CTD-2521M24.4, ZNF431, ZSCAN31, CFAP69, ZNF283, CLN3, TRIM73, YWHAQP5, TSLIG3C, CMB9-22P13.1,
MORN3, AP005901.1, LRP2BP, TMEM213, SLC52A1, ZNF665, TMEM116, TBC1D8B, NDUFV3, TMEM212, CYB5R5, CCNB3P1, HERC2P8, PDE4C, OLAH, ZNF506, MPLKIP, ADAM29, ZNF556, C4orf36, SCIMP, RP11-111M22.2, RP11-583F2.1, IZUMO2, ZBTB25,
AC074019.2, CCDC122, PLEKHD1, AL354828.2, ZNF844, TMEM145, C12orf60, RPP14, LINC02898, ZBTB8B, NAALADL2, ASB3, ZNF766, KCTD19, DHODH, PSPN, GEMIN6, KPNA5, ZNF726, KIR3DX1, TMEM192, SGK3, FBXL18, ZNF329, GTF2IRD2,
P2RX5-TAX1BP3, AP006285.2, TOGARAM2, RP11-286N22.8, ATP1A4, ODF2L, ZNF347, CCDC30, MGC2752, ASB18, DAPK2, CFAP92, HCAR1, CA5A, RP11-331G2.6, HERC2P5, PCDHB13, ZNF90P3, LRTOMT, AC025335.1, UBXN2A, NMNAT1, RAD51D, FTO, LINC03042,
MIPOL1, KLHL33, SPIRE2, CRYBB2P1, WDPCP, SLC36A2, TMEM182, GALR1, LYPD5, AC110926.4, SIGLEC8, PTH2R, AFG2A, PRR19, ORC4, AC012454.4, YIPF4, HELB, PCDHA4, CDKL5, AAMDC, OR7D2, ZNF716, NUGGC, OR7E94P,
ADAMTS4, SLC27A5, C2orf92, ZNF320, CATSPERG, C5AR2, ZNF774, TERB1, RP11-74M13.4, MPV17L, PEX26, CLCN2, ADAMTSL3, XKR4, NOS1, RP11-307A17.2, SBF2, AP1M1, TSSC2, SLC28A2, PDE11A, SLC25A45, IHO1, AP4S1, RASGRP3,
TTC7B, MRPS17P1, RP11-2I17.1, SLC9A4, NPFFR1, AC111200.2, PGBD4, KCNK6, CLN5, USHBP1, TCEANC2, PCDHA10, GYG2P1, ZNF793, LRRC74B, GS1-466O4.2, BNIP3P28, HNRNPA1P54, RP11-10G12.2, CEACAM22P, FAM241A, DDX50P1, ACBD7, AMD1P4
